Organism: Homo sapiens
Source: Harmonizome dataset InterPro Predicted Protein Domain Annotations
Set type: protein domain
Association: protein-protein domain associations by sequence similarity to domain signatures
Measurement: association by computational motif search

Genes (9):
- GGA1 (golgi associated, gamma adaptin ear containing, ARF binding protein 1)
- GGA2 (golgi associated, gamma adaptin ear containing, ARF binding protein 2)
- GGA3 (golgi associated, gamma adaptin ear containing, ARF binding protein 3)
- HGS (hepatocyte growth factor-regulated tyrosine kinase substrate)
- STAM (signal transducing adaptor molecule)
- STAM2 (signal transducing adaptor molecule 2)
- TOM1 (target of myb1 membrane trafficking protein)
- TOM1L1 (target of myb1 like 1 membrane trafficking protein)
- TOM1L2 (target of myb1 like 2 membrane trafficking protein)

Gene list: VHS subgroup
Link: https://www.ebi.ac.uk/interpro/entry/IPR018205
